Organism: Xenopus tropicalis
Source: Alliance of Genome Resources disease annotations
Evidence codes: IEA electronic annotation

Associated genes (1):
- pnkp (polynucleotide kinase 3'-phosphatase): implicated via orthology, IEA based on PNKP (Hsa)

Disease: Charcot-Marie-Tooth disease type 2B2
A Charcot-Marie-Tooth disease type 2 that has material basis in homozygous mutation in the MED25 gene.
Identifier: DOID:0110179
Synonyms: ARCMT2B; AR-CMT2B2; Autosomal recessive axonal CMT4C3; Charcot-Marie-Tooth disease, axonal, autosomal recessive, B2; CHARCOT-MARIE-TOOTH DISEASE, AXONAL, AUTOSOMAL RECESSIVE, TYPE 2B2; Charcot-Marie-Tooth Disease, Axonal, Autosomal Recessive, Type B2
Parent terms: is a Charcot-Marie-Tooth disease type 2; is a autosomal recessive disease
